# CHLA-06

Organism: Homo sapiens
Source: Enrichr library DepMap CRISPR GeneDependency CellLines 2023
Set type: genes whose CRISPR knockout reduces the fitness of a cancer cell line
Resource: https://depmap.org/

Genes (416):
AARS2, AASDHPPT, ADAM11, ADAT2, ADAT3, AGAP9, AHCYL1, AIFM1, AKIRIN1, AMY2A, ANKRD49, ANKRD52, ANKRD65, AQP7, ARMC5, ARMCX6, ARPP19, ATAD5, ATP1B3, ATP5ME, ATP5MG, ATP5PF, ATP5PO, ATXN10, BCS1L,
BGLAP, BIRC2, C18ORF21, C1QBP, C3orf38, C9orf78, CACNB3, CAD, CARM1, CARS2, CCDC137, CCDC144A, CCDC6, CCNT1, CDC25B, CDC42SE1, CDS2, CEP55, CEPT1, CHCHD3, CHTF18, CHTF8, CIAO2A, CLPB, CMC1,
CNN2, COA3, COA5, COA6, COA7, COASY, COQ2, COX11, COX14, COX15, COX19, COX4I1, COX5B, COX6B1, COX6C, COXFA4, CTAGE9, CTC1, CTDNEP1, CUL2, CWC25, CXCL2, CXXC1, CYB5B, CYC1,
DARS2, DCAF5, DDA1, DDN, DDX1, DDX28, DENND2D, DIAPH3, DICER1, DLST, DMAC1, DNAJA1, DNAJC19, DNLZ, DPH1, DPY19L2, DROSHA, DSCC1, EARS2, EED, EEFSEC, EGLN1, EHMT2, EIF5AL1, EIF5B,
EMC1, ERAL1, FAM50A, FARS2, FASTKD5, FBLIM1, FBXO11, FH, FLII, GAB1, GADD45GIP1, GART, GATAD2A, GATB, GDF1, GET1, GFM1, GLMN, GLRX5, GMNN, GOLGA6D, GOLGA6L6, GOLGA8N, GOLGA8R, GOLT1B,
GOSR1, GPAT2, GPI, GRSF1, GTF3C6, GTPBP10, GTPBP8, H2AC25, H2AC8, H2BC3, H3-4, HAPLN2, HAX1, HEATR3, HEMK2, HIKESHI, HK2, HNRNPA1, HSD17B10, HSD17B12, HSF1, HSP90AB1, HSPA14, HTRA2, IDH3A,
IMMT, IMPDH2, IREB2, ISCA1, ISYNA1, JTB, KAT2A, KDM8, KDSR, KIFC1, KLF16, KMT5B, KRTAP10-9, KRTAP19-3, KRTAP5-3, LARS2, LCE1B, LENG8, LGALS9, LGALS9B, LIAS, LRRC37A2, LRRC37B, LSM12, LSM14A,
MARCHF9, MBTPS2, MCMBP, MET, METTL1, METTL17, MICOS10, MICOS13, MIMS1, MIPEP, MIX23, MMGT1, MPV17L2, MRE11, MRM2, MRPL11, MRPL12, MRPL13, MRPL14, MRPL15, MRPL16, MRPL17, MRPL18, MRPL19, MRPL2,
MRPL20, MRPL22, MRPL23, MRPL24, MRPL28, MRPL3, MRPL40, MRPL46, MRPL47, MRPL48, MRPL50, MRPL51, MRPL58, MRPL9, MRPS15, MRPS17, MRPS18B, MRPS18C, MRPS2, MRPS25, MRPS26, MRPS27, MRPS28, MRPS30, MRPS31,
MRPS33, MRPS35, MRPS6, MRPS7, MRPS9, MTCH2, MTERF3, MTFMT, MTG1, MTHFD1, MTIF2, MTRF1L, MTRFR, MXRA7, MYO9B, NAA30, NAA35, NACA2, NARS2, NCOA4, NDUFA1, NDUFA10, NDUFA13, NDUFA2, NDUFA6,
NDUFA8, NDUFA9, NDUFAF3, NDUFAF4, NDUFB4, NDUFB5, NDUFB8, NDUFS1, NDUFS2, NDUFV1, NME6, NR2C2AP, NSMCE1, NSUN4, NUDT17, NUTM2A, NXT1, OLFML3, OPA3, OR4N2, OR7G2, ORC3, OSBPL9, OXSM, PAQR6,
PARL, PARS2, PC, PCNP, PCYT2, PDCD6IP, PDCL3, PDE12, PFAS, PGP, PHF12, PMVK, POGZ, POLG, POLR1G, POM121, POT1, PPA2, PPP6C, PPP6R3, PRAMEF18, PRAMEF20, PRDM10, PRKAG1, PRORP,
PRRC2A, PSMF1, PSMG1, PSTK, PTAR1, PTBP1, PTCD1, PTDSS1, PTMS, PYURF, QRSL1, RAB6A, RAB7A, RARS2, RBSN, REXO2, RGP1, RHBDF1, RICTOR, RMI2, RMND1, RNF123, RNF40, RPIA, RPP25L,
RPUSD4, RRAGA, RSPH9, RTRAF, SCO1, SDHA, SDHAF2, SDHB, SEC62, SELENOI, SEPSECS, SIVA1, SLC16A1, SLC25A26, SLC25A28, SLC25A38, SLC30A9, SLC31A1, SLC38A2, SLC3A2, SLC4A7, SNRNP48, SPAG5, SSBP1, SSBP3,
SSR2, SUCLA2, SUZ12, TADA2A, TADA3, TAF13, TAF1D, TAFAZZIN, TEN1, TFB1M, TIMM17A, TIMM8A, TKT, TMEM11, TMEM242, TMX2, TOMM70, TOR2A, TPRKB, TRAPPC2L, TRMT10C, TRMT6, TRMT61A, TRUB2, TSEN34,
TSLIG3B, TSPYL5, TUFM, TWNK, TXNRD1, UBE2S, UBE2V1, UBIAD1, UNC50, UQCC1, UQCC2, UQCC3, UQCR10, UQCR11, UQCRB, UQCRQ, UTP14A, VEZT, VKORC1L1, VOPP1, VPS16, VPS45, VPS52, VPS53, VPS54,
VTI1B, WAC, WARS2, WASHC2C, WDR4, XRCC2, YEATS2, YME1L1, ZC3H3, ZFC3H1, ZNF143, ZNF217, ZNF273, ZNF468, ZNF730, ZZZ3
